Organism: Homo sapiens
Source: Enrichr library Rummagene signatures
Set type: gene sets mined from supplementary tables of open-access papers
Resource: https://rummagene.com/

Labelled up (37):
UBE2W NEO1 THOC1 PIK3CD EPHB3 MYCN UNC5B UBE2A ADH7 DCC GADD45A FMR1 IL7 PEG3 GADD45G RYK ROBO1 UBE2T CASP3 BNIP2 JAK2 TMIGD1 PDCL PRKD1 PKD2
FXR2 PPP3CB TXNRD1 GADD45B TFDP2 ABL2 MYBL1 GRINA TESK2 EBAG9 RAF1 LIMA1

Gene set: PMC3564263-msb201265-s7.xls-Up-regulated genes-Apoptosis
Study: PMC3564263
